triamcinolone BOSS
Homo sapiens, Enrichr library DSigDB

Set type: genes related to a drug: targets, kinase assay hits, perturbation signatures and literature links
Resource: http://tanlab.ucdenver.edu/DSigDB/DSigDBv1.0/

Genes (22):
- RHO (rhodopsin)
- NFE2L2 (NFE2 like bZIP transcription factor 2)
- ABCC1 (ATP binding cassette subfamily C member 1 (ABCC1 blood group))
- PLXNA2 (plexin A2)
- CFTR (CF transmembrane conductance regulator)
- NFKB1 (nuclear factor kappa B subunit 1)
- VEGFA (vascular endothelial growth factor A)
- OPTN (optineurin)
- CYP2C9 (cytochrome P450 family 2 subfamily C member 9)
- CYP2D6 (cytochrome P450 family 2 subfamily D member 6 (gene/pseudogene))
- CYP3A4 (cytochrome P450 family 3 subfamily A member 4)
- CHRM1 (cholinergic receptor muscarinic 1)
- PPARG (peroxisome proliferator activated receptor gamma)
- CTSL (cathepsin L)
- CYP2C19 (cytochrome P450 family 2 subfamily C member 19)
- CYP1A2 (cytochrome P450 family 1 subfamily A member 2)
- CYREN (cell cycle regulator of NHEJ)
- CHRM5 (cholinergic receptor muscarinic 5)
- ESR1 (estrogen receptor 1)
- NR3C1 (nuclear receptor subfamily 3 group C member 1)
- IL6 (interleukin 6)
- AR (androgen receptor)
